Organism: Candida tropicalis MYA-3404
Source: Gene Ontology annotations
Aspect: molecular function
Evidence codes: IEA electronic annotation

Genes annotated directly: enables, IEA (59):
ADA2, AGE2, AHR1, ASH1, BCR1, BRG1, CAP1, CAP4, CPH1, CTA8, CTRG_01401, CTRG_03475, CTRG_03768, CTRG_05302, CTRG_05584, CTRG_05980, CUP9, DPB4, FCR3, FHL1, FKH2, GAL4, GAT1, GCN4, GLN3,
GRF10, GZF3, HAC1, HAP3, HAP31, HAP43, HAP5, HCM1, HFL1, HFL2, HMO1, MBF1, MET28, MET4, MTLA1, NCB2, NDT80, RCA1, ROB1, RPN4, SFL1, SFL2, SFU1, SKN7, SKO1,
SKP1, SUA72, TBF1, TEC1, TFA1, TYE7, WOR1, WOR3, YOX1

Further genes annotated to more specific terms (17):
- CSE4 (centromeric DNA-binding histone H3-like protein)
- EST3 (telomerase subunit)
- HMS1 (Hms1p)
- LYS14 (Lys14p)
- LYS144 (Lys144p)
- MIF2 (Mif2p)
- PDC2 (Pdc2p)
- RAP1 (DNA-binding transcription factor)
- RBF1 (Rbf1p)
- RIM1 (Rim1p)
- RTG1 (Rtg1p)
- RTG3 (Rtg3p)
- SEF1 (Sef1p)
- TAC1 (Tac1p)
- WOR4 (Wor4p)
- ZCF21 (Zcf21p)
- ZNC1 (Znc1p)

GO term: sequence-specific DNA binding
Binding to DNA of a specific nucleotide composition, e.g. GC-rich DNA binding, or with a specific sequence motif or type of DNA e.g. promotor binding or rDNA binding.
Identifier: GO:0043565
Synonyms: sequence specific DNA binding
Parent terms: is a DNA binding
Child terms with annotated genes: telomeric repeat DNA binding (5); sequence-specific single stranded DNA binding (1); sequence-specific double-stranded DNA binding (19)
